# lung giant cell carcinoma

Organism: Homo sapiens
Source: Harmonizome dataset DISEASES Text-mining Gene-Disease Association Evidence Scores
Set type: disease
Association: gene-disease associations from automated text-mining of biomedical literature
Measurement: association by text-mining

A lung carcinoma that is located_in large undifferentiated cells. (Human Disease Ontology, DOID_5583)

Genes (55):
- COTL1 (coactosin like F-actin binding protein 1)
- UPK3A (uroplakin 3A)
- GPAT3 (glycerol-3-phosphate acyltransferase 3)
- IL2RG (interleukin 2 receptor subunit gamma)
- PSMD4 (proteasome 26S subunit ubiquitin receptor, non-ATPase 4)
- GNB1L (G protein subunit beta 1 like)
- KRT7 (keratin 7)
- G3BP1 (G3BP stress granule assembly factor 1)
- GJC1 (gap junction protein gamma 1)
- PPCS (phosphopantothenoylcysteine synthetase)
- TP53 (tumor protein p53)
- PLAUR (plasminogen activator, urokinase receptor)
- ARHGDIA (Rho GDP dissociation inhibitor alpha)
- TIAM1 (TIAM Rac1 associated GEF 1)
- NAPSA (napsin A aspartic peptidase)
- KRAS (KRas proto-oncogene, GTPase)
- CHGA (chromogranin A)
- PTPRC (protein tyrosine phosphatase receptor type C)
- KRT10 (keratin 10)
- GJA1 (gap junction protein alpha 1)
- PGM1 (phosphoglucomutase 1)
- C5AR1 (complement C5a receptor 1)
- CXCL8 (C-X-C motif chemokine ligand 8)
- FSCN3 (fascin actin-bundling protein 3)
- ARHGEF1 (Rho guanine nucleotide exchange factor 1)
- OSM (oncostatin M)
- FSCN2 (fascin actin-bundling protein 2, retinal)
- CALM3 (calmodulin 3)
- CALM2 (calmodulin 2)
- CALM1 (calmodulin 1)
- SMARCB1 (SWI/SNF related BAF chromatin remodeling complex subunit B1)
- KRT20 (keratin 20)
- THBD (thrombomodulin)
- HRAS (HRas proto-oncogene, GTPase)
- PCNA (proliferating cell nuclear antigen)
- ATP2C1 (ATPase secretory pathway Ca2+ transporting 1)
- CDH1 (cadherin 1)
- SYP (synaptophysin)
- IL6 (interleukin 6)
- FSCN1 (fascin actin-bundling protein 1)
- NRAS (NRAS proto-oncogene, GTPase)
- MMP2 (matrix metallopeptidase 2)
- ALPG (alkaline phosphatase, germ cell)
- ALPP (alkaline phosphatase, placental)
- ALPL (alkaline phosphatase, biomineralization associated)
- CD68 (CD68 molecule)
- TIMP1 (TIMP metallopeptidase inhibitor 1)
- MMP9 (matrix metallopeptidase 9)
- KRT18 (keratin 18)
- MIB1 (MIB E3 ubiquitin protein ligase 1)
- LYZ (lysozyme)
- CD44 (CD44 molecule (IN blood group))
- ACP3 (acid phosphatase 3)
- ENO2 (enolase 2)
- KRT8 (keratin 8)
